Gene set: cldn19
Organism: Homo sapiens
Source: Harmonizome dataset GeneRIF Biological Term Annotations
Set type: biological term
Association: gene-biological term associations from literature-supported statements describing functions of genes
Measurement: association by literature curation
claudin 19. The product of this gene belongs to the claudin family. It plays a major role in tight junction-specific obliteration of the intercellular space, through calcium-independent cell-adhesion activity. Defects in this gene are the cause of hypomagnesemia renal with ocular involvement (HOMGO). HOMGO is a progressive renal disease characterized by primary renal magnesium wasting with hypomagnesemia, hypercalciuria and nephrocalcinosis associated with severe ocular abnormalities such as bilateral chorioretinal scars, macular colobomata, significant myopia and nystagmus. Alternatively spliced transcript variants encoding distinct isoforms have been identified for this gene. [provided by RefSeq, Jun 2010] (NCBI Entrez Gene Database, 149461)

Genes (2):
CLDN16 CLDN19
